Phenotype: resistance to chemicals: decreased (L-leucine)
Species: Saccharomyces cerevisiae S288C
Database: Saccharomyces Genome Database phenotype annotations
Parent terms: is a resistance to chemicals: decreased

Genes whose perturbation gives this phenotype (1):
- AUA1 (Aua1p): dominant negative, classical genetics PMID:8497191
